Gene list: larsen syndrome
Species: Homo sapiens
Database: Harmonizome dataset DISEASES Text-mining Gene-Disease Association Evidence Scores
Description: An autosomal dominant disease that is characterized by large-joint dislocations and characteristic craniofacial abnormalities. (Human Disease Ontology, DOID_14764)
Set type: disease
Association: gene-disease associations from automated text-mining of biomedical literature
Measurement: association by text-mining

Genes (12):
FLNB, CHST3, GALNS, DNM2, OFD1, CLPS, F13A1, FBN2, SQSTM1, IKBKG, COL7A1, TGFBR2
